Organism: Homo sapiens
Source: Probes & Drugs

Targets (8):
- SLCO1B1 (solute carrier organic anion transporter family member 1B1): cellular pActivity 5.78
- MAPT (microtubule associated protein tau): biochemical pActivity 4.9
- ALDH1A1 (aldehyde dehydrogenase 1 family member A1): biochemical pActivity 4.72
- CYP3A4 (cytochrome P450 family 3 subfamily A member 4): biochemical pActivity 4.6
- HSD17B10 (hydroxysteroid 17-beta dehydrogenase 10): biochemical pActivity 4.4
- HPGD (15-hydroxyprostaglandin dehydrogenase): biochemical pActivity 5.2
- FTL (ferritin light chain): biochemical pActivity 4.53
- SLCO1B3 (solute carrier organic anion transporter family member 1B3): cellular pActivity 5.36

Compound: retinol acetate
